Organism: Homo sapiens
Source: Gene Ontology annotations
Aspect: biological process
Evidence codes: IBA biological aspect of ancestor; IEA electronic annotation; IMP mutant phenotype

Genes annotated directly (11):
- USH2A (usherin): involved in, IMP PMID:10090909
- USH1C (USH1 protein network component harmonin): involved in, IMP PMID:11398101
- CDH23 (cadherin related 23): involved in, IMP PMID:16679490
- PCDH15 (protocadherin related 15): involved in, IMP PMID:11398101; IEA
- GRM6 (glutamate metabotropic receptor 6): involved in, IEA
- USH1G (USH1 protein network component sans): involved in, IMP PMID:11398101; IEA; IBA
- PDE6D (phosphodiesterase 6D): involved in, IEA
- WHRN (whirlin): involved in, IMP PMID:17171570
- CLRN1 (clarin 1): involved in, IMP PMID:15521980
- ADGRV1 (adhesion G protein-coupled receptor V1): involved in, IMP PMID:14740321; IMP PMID:15671307; IEA
- MYO7A (myosin VIIA): involved in, IMP PMID:11398101

Further genes annotated to more specific terms (144):
- CRYBA2 (crystallin beta A2)
- OPN5 (opsin 5)
- IMPG2 (interphotoreceptor matrix proteoglycan 2)
- SIX3 (SIX homeobox 3)
- COL18A1 (collagen type XVIII alpha 1 chain)
- KIFC3 (kinesin family member C3)
- RP1 (RP1 axonemal microtubule associated)
- AIPL1 (AIP like 1 HSP90 co-chaperone)
- DHRS3 (dehydrogenase/reductase 3)
- CRYGD (crystallin gamma D)
- GNAT2 (G protein subunit alpha transducin 2)
- CABP2 (calcium binding protein 2)
- GNAT3 (G protein subunit alpha transducin 3)
- CRYBB1 (crystallin beta B1)
- CNGB3 (cyclic nucleotide gated channel subunit beta 3)
- GNAT1 (G protein subunit alpha transducin 1)
- CABP1 (calcium binding protein 1)
- GPR179 (G protein-coupled receptor 179)
- CRYZ (crystallin zeta)
- POU4F3 (POU class 4 homeobox 3)
- RABGGTA (Rab geranylgeranyltransferase subunit alpha)
- CRYGN (crystallin gamma N)
- PRCD (photoreceptor disc component)
- RGS16 (regulator of G protein signaling 16)
- RDH10 (retinol dehydrogenase 10)
- GRK1 (G protein-coupled receptor kinase 1)
- PDE6A (phosphodiesterase 6A)
- CRX (cone-rod homeobox)
- ARR3 (arrestin 3)
- KRT12 (keratin 12)
- FSCN2 (fascin actin-bundling protein 2, retinal)
- PDE6G (phosphodiesterase 6G)
- GRM8 (glutamate metabotropic receptor 8)
- SFRP5 (secreted frizzled related protein 5)
- RRH (retinal pigment epithelium-derived rhodopsin homolog)
- OPN1MW (opsin 1, medium wave sensitive)
- CRYGA (crystallin gamma A)
- RPGR (retinitis pigmentosa GTPase regulator)
- BBS2 (Bardet-Biedl syndrome 2)
- RBP3 (retinol binding protein 3)
- ATP8A2 (ATPase phospholipid transporting 8A2)
- DRAM2 (DNA damage regulated autophagy modulator 2)
- CRYBB2 (crystallin beta B2)
- CRYBA1 (crystallin beta A1)
- CCDC66 (coiled-coil domain containing 66)
- RHO (rhodopsin)
- GUCA1C (guanylate cyclase activator 1C)
- OPN1LW (opsin 1, long wave sensitive)
- GPATCH11 (G-patch domain containing 11)
- TRPM1 (transient receptor potential cation channel subfamily M member 1)
- CRYBG3 (crystallin beta-gamma domain containing 3)
- REEP6 (receptor accessory protein 6)
- CRYBA4 (crystallin beta A4)
- CEP250 (centrosomal protein 250)
- CABP4 (calcium binding protein 4)
- RD3 (RD3 regulator of GUCY2D)
- COL2A1 (collagen type II alpha 1 chain)
- CACNA2D4 (calcium voltage-gated channel auxiliary subunit alpha2delta 4)
- AOC2 (amine oxidase copper containing 2)
- CACNA1F (calcium voltage-gated channel subunit alpha1 F)
- NDP (norrin cystine knot growth factor NDP)
- OPA3 (outer mitochondrial membrane lipid metabolism regulator OPA3)
- GUCY2D (guanylate cyclase 2D, retinal)
- SLC24A2 (solute carrier family 24 member 2)
- IMPG1 (interphotoreceptor matrix proteoglycan 1)
- GUCY2F (guanylate cyclase 2F, retinal)
- LUM (lumican)
- RAX (retina and anterior neural fold homeobox)
- CRYGC (crystallin gamma C)
- NR2E3 (nuclear receptor subfamily 2 group E member 3)
- PDE6B (phosphodiesterase 6B)
- MYO9A (myosin IXA)
- NYX (nyctalopin)
- VSX1 (visual system homeobox 1)
- EFEMP1 (EGF-like fibulin extracellular matrix protein 1)
- EYA4 (EYA transcriptional coactivator and phosphatase 4)
- PDE6H (phosphodiesterase 6H)
- TH (tyrosine hydroxylase)
- COL1A1 (collagen type I alpha 1 chain)
- RDH8 (retinol dehydrogenase 8)
- ATXN7 (ataxin 7)
- NRL (neural retina leucine zipper)
- EML2 (EMAP like 2)
- TYR (tyrosinase)
- PAX2 (paired box 2)
- BEST1 (bestrophin 1)
- CNGA3 (cyclic nucleotide gated channel subunit alpha 3)
- GUCA1A (guanylate cyclase activator 1A)
- RDH5 (retinol dehydrogenase 5)
- TGFBI (transforming growth factor beta induced)
- PDE6C (phosphodiesterase 6C)
- COL11A1 (collagen type XI alpha 1 chain)
- CABP5 (calcium binding protein 5)
- NXNL2 (nucleoredoxin like 2)
- ROM1 (retinal outer segment membrane protein 1)
- GUCA1B (guanylate cyclase activator 1B)
- CRYAA (crystallin alpha A)
- OPN1SW (opsin 1, short wave sensitive)
- PRPH2 (peripherin 2)
- SIX6 (SIX homeobox 6)
- OPN1MW2 (opsin 1, medium wave sensitive 2)
- GJA3 (gap junction protein alpha 3)
- GPR143 (G protein-coupled receptor 143)
- CHM (CHM Rab escort protein)
- ZIC2 (Zic family zinc finger 2)
- CNGA1 (cyclic nucleotide gated channel subunit alpha 1)
- SLC4A10 (solute carrier family 4 member 10)
- CNGB1 (cyclic nucleotide gated channel subunit beta 1)
- RGS9BP (regulator of G protein signaling 9 binding protein)
- OPN4 (opsin 4)
- CRYGB (crystallin gamma B)
- TULP1 (TUB like protein 1)
- RAB28 (RAB28, member RAS oncogene family)
- RGR (retinal G protein coupled receptor)
- ABLIM1 (actin binding LIM protein 1)
- CRYGS (crystallin gamma S)
- EYA3 (EYA transcriptional coactivator and phosphatase 3)
- UNC119 (unc-119 lipid binding chaperone)
- OAT (ornithine aminotransferase)
- RPE65 (retinoid isomerohydrolase RPE65)
- OPA1 (OPA1 mitochondrial dynamin like GTPase)
- RS1 (retinoschisin 1)
- OPN1MW3 (opsin 1, medium wave sensitive 3)
- PRR4 (proline rich 4)
- CHRNB2 (cholinergic receptor nicotinic beta 2 subunit)
- SLC24A1 (solute carrier family 24 member 1)
- RDH12 (retinol dehydrogenase 12)
- WFS1 (wolframin ER transmembrane glycoprotein)
- RCVRN (recoverin)
- ABCA4 (ATP binding cassette subfamily A member 4)
- RABGGTB (Rab geranylgeranyltransferase subunit beta)
- EYS (EGF-like photoreceptor maintenance factor)
- ATF6 (activating transcription factor 6)
- RP2 (RP2 activator of ARL3 GTPase)
- PITPNA (phosphatidylinositol transfer protein alpha)
- RDH11 (retinol dehydrogenase 11)
- RLBP1 (retinaldehyde binding protein 1)
- TULP2 (TUB like protein 2)
- KCNK9 (potassium two pore domain channel subfamily K member 9)
- TACSTD2 (tumor associated calcium signal transducer 2)
- PAX6 (paired box 6)
- CRYBB3 (crystallin beta B3)
- POU6F2 (POU class 6 homeobox 2)
- VAX2 (ventral anterior homeobox 2)

GO term: sensory perception of light stimulus
The series of events required for an organism to receive a sensory light stimulus, convert it to a molecular signal, and recognize and characterize the signal. This is a neurological process.
Identifier: GO:0050953
Parent terms: is a sensory perception
Child terms with annotated genes: visual perception (149); detection of light stimulus involved in sensory perception (17)
